Organism: Danio rerio
Source: FishEnrichr library Phenotype GeneRIF
Set type: genes linked to the term through PubMed papers that mention both

Genes (10):
wt1a, fn1a, brca2, notch1a, jag1b, fdx1, cyp21a2, jag2b, cyp11a1.2, fdx1b

Gene list: interrenal gland
